Organism: Rattus norvegicus
Source: Rat Genome Database disease ontology annotations
Evidence codes: ISO sequence orthology; ISS sequence or structural similarity

Genes annotated directly (2):
- Dync2h1 (dynein cytoplasmic 2 heavy chain 1): ISO from ClinVar PMID:25741868
- Slc26a2 (solute carrier family 26 member 2): ISO from CTD; ISO from OMIM; ISO from ClinVar PMID:10465113; 3 more

Disease: diastrophic dysplasia
An osteochondrodysplasia that has material basis in abnormal cartilage development due to mutations in the SLC26A2 gene which results in short limb dwarfism.
Identifier: DOID:14687
Synonyms: DD; Diastrophic dwarfism; DTD; SULFATE TRANSPORTER-RELATED OSTEOCHONDRODYSPLASIA
Parent terms: is a autosomal recessive disease; is a osteochondrodysplasia; is a Dwarfism
